Organism: Homo sapiens
Source: Harmonizome dataset GeneRIF Biological Term Annotations
Set type: biological term
Association: gene-biological term associations from literature-supported statements describing functions of genes
Measurement: association by literature curation

Genes (12):
- APOE (apolipoprotein E)
- BEST1 (bestrophin 1)
- COL11A1 (collagen type XI alpha 1 chain)
- HGF (hepatocyte growth factor)
- LOXL1 (lysyl oxidase like 1)
- MFRP (membrane frizzled-related protein)
- MMP9 (matrix metallopeptidase 9)
- MUC5AC (mucin 5AC, oligomeric mucus/gel-forming)
- NOS3 (nitric oxide synthase 3)
- PCMTD1 (protein-L-isoaspartate (D-aspartate) O-methyltransferase domain containing 1)
- PLEKHA7 (pleckstrin homology domain containing A7)
- PRSS56 (serine protease 56)

Gene set: angleclosure
